Organism: Homo sapiens
Source: miEAA, GO Annotations indirect mature

microRNAs (68):
hsa-let-7b-5p hsa-let-7e-5p hsa-miR-10a-5p hsa-miR-10b-5p hsa-miR-1180-3p hsa-miR-1262 hsa-miR-130b-3p hsa-miR-132-3p hsa-miR-142-3p hsa-miR-148a-3p hsa-miR-149-5p hsa-miR-16-5p hsa-miR-183-5p hsa-miR-186-5p hsa-miR-192-5p hsa-miR-196a-5p hsa-miR-199a-5p hsa-miR-19b-3p hsa-miR-200a-3p hsa-miR-20a-5p hsa-miR-21-5p hsa-miR-212-5p hsa-miR-215-5p hsa-miR-219a-5p hsa-miR-24-3p
hsa-miR-3117-5p hsa-miR-3189-3p hsa-miR-324-3p hsa-miR-324-5p hsa-miR-331-3p hsa-miR-346 hsa-miR-361-5p hsa-miR-3663-5p hsa-miR-371a-5p hsa-miR-371b-5p hsa-miR-372-5p hsa-miR-373-5p hsa-miR-423-3p hsa-miR-423-5p hsa-miR-425-5p hsa-miR-4284 hsa-miR-4423-5p hsa-miR-4504 hsa-miR-4537 hsa-miR-4701-3p hsa-miR-4793-3p hsa-miR-484 hsa-miR-508-5p hsa-miR-6131 hsa-miR-615-3p
hsa-miR-616-5p hsa-miR-6499-3p hsa-miR-6501-5p hsa-miR-6512-3p hsa-miR-661 hsa-miR-6720-5p hsa-miR-6736-5p hsa-miR-6742-3p hsa-miR-6776-5p hsa-miR-6843-3p hsa-miR-6848-3p hsa-miR-6849-3p hsa-miR-744-3p hsa-miR-766-3p hsa-miR-7703 hsa-miR-8057 hsa-miR-92a-3p hsa-miR-93-3p

microRNA set: proteasome regulatory particle (GO:0005838)
